# RARB (retinoic acid receptor beta)

Organism: Homo sapiens
Source: ChEA3, Enrichr query co-occurrence library
Content: the 300 genes that most often appear with the factor in gene lists submitted for enrichment analysis

Co-occurring genes (297):
IGFBP5, SERPINB8, MEIS2, EGR1, BHLHE40, PXDN, TGFB2, MEIS1, DLEC1, MEF2C, NCOA3, NRP1, TIMP3, FOS, DDR2, TINAGL1, JUN, LRIG1, DHRS3, PTP4A3, HHAT, IGFBP3, JAG1, PCDHB16, PIK3R1,
PCDH7, PDGFRA, LPAR1, SLIT2, PBX1, NFIA, THBS1, RORA, CCN2, ESRRG, NELL2, FN1, SULF1, CADPS2, CDKN1A, SLC4A4, EFNB2, RGS4, DUSP6, DUSP12, DCLK1, NR2F2, NFIB, CADM1, DPYSL2,
PDZRN3, CDH2, PLK2, DACH1, MRTFA, ETS1, PTPRD, ITPR1, EGFR, ZEB2, EPHA4, SOX9, THRB, MECOM, KITLG, MME, CXCL12, CCN1, FGFR2, ARID4A, NR2F1, PDE10A, GJA1, VCAN, EPAS1,
SEMA3A, PPARGC1A, RGS2, HOOK2, SLIT1, SULF2, PDE7B, RBMS3, EBF1, ID4, SGK1, FOXP1, PTGS2, ATF3, ABCA1, PRNP, PDE4D, EGR2, KIT, ETV1, NTRK2, SEMA6D, KLF4, CCND1, IGF1,
ADAMTS1, MYLK, CDH11, TCF7L2, RELN, FLRT2, FGFR1, PPARG, SEMA3C, FLRT3, CELSR1, COL5A2, RUNX1T1, PDPK1, WNT5A, PLCB1, KCNMA1, ALCAM, SMAD3, TNC, VEGFA, AURKB, PHLDA1, EDNRA, CCND2,
FBXO32, MLF2, GUCY1A1, AKAP12, CYP1B1, RXRG, ID3, COL1A1, ESR1, EDNRB, LTBP1, CRIM1, TOX, ARID5B, COL5A1, KCNAB1, TGM2, RUNX1, ALDH1A1, KIAA1217, SORBS2, BDNF, ROBO1, COL3A1, PRICKLE1,
PRKG1, MET, COL4A2, FOXO1, PALLD, ENPP2, COL1A2, NAV2, PXMP2, HDAC9, NREP, SEMA5A, BACH2, MAF, FBN1, ERBB4, FRAS1, PMEPA1, PLAT, NRG1, ACTA2, ZBTB20, PLPP3, ANGPT1, SMIM29,
PLPPR3, ROBO2, ID1, HEY1, POSTN, AHNAK, HOOK1, SORCS2, GLI3, RCAN2, SLC8A1, COL4A1, ANK3, FST, PLCB4, CITED2, ID2, PCDH9, SOX6, CXXC1, NCALD, ETV5, CREB5, SFRP1, CCDC80,
ZFHX3, CDK14, CA2, TPM1, LMO7, EFNA5, ARHGAP24, CCL2, TGFBR3, LPL, MMP2, PDGFRB, MITF, CACNA1C, FAT3, ELMO1, NEBL, PRKCH, GHR, NPRL3, CXCL10, PLXNA2, NUAK1, EPHA3, KIF26B,
SOX5, DCN, INHBA, FOXP2, EFEMP1, PTPRM, RUNX2, PRKCSH, ADGRL2, RGS5, PRKCA, SPARC, GAS1, BCL6, CDH13, VIM, NCAM1, SYNE1, KALRN, CACNA1A, CACNA2D3, NR4A2, DKK3, ALDH1A2, CXCR4,
FZD9, CAV1, ENC1, CDH6, GSN, KDR, VLDLR, SOCS2, MAFB, CYP26B1, GAS7, MATN2, SERPINE2, NEGR1, TXNIP, ZBTB16, KLF6, CHST15, CDK6, BCL2, MPPED2, GASK1B, TNS3, FRZB, SEMA6A,
BTG2, NRXN3, SOX4, PDZD2, AFF3, RND3, SPRY2, BMP2, CDH19, SYT1, PDE4B, LIMCH1, TENM4, LUM, ANK1, FBN2, ANXA1, SPRY1, TRPS1, LPP, SNAI2, ZEB1
